Organism: Homo sapiens
Source: PANTHER Pathway, Enrichment Map gene sets

Genes (3):
AOC1, AOC2, AOC3

Pathway: Phenylethylamine degradation
Identifier: P02766
